Organism: Drosophila melanogaster
Source: FlyBase gene groups

Members (9):
car, dor, lt, Vps11, Vps16A, Vps16B, Vps33B, Vps39, Vps8

Gene group: Vps-c complexes: hops and corvet (VPS-C)
Identifier: FBgg0000106
Parent terms: subgroup of Tethering complexes (TETH-C)
